rad51b
Homo sapiens, Harmonizome dataset GeneRIF Biological Term Annotations

RAD51 paralog B. The protein encoded by this gene is a member of the RAD51 protein family. RAD51 family members are evolutionarily conserved proteins essential for DNA repair by homologous recombination. This protein has been shown to form a stable heterodimer with the family member RAD51C, which further interacts with the other family members, such as RAD51, XRCC2, and XRCC3. Overexpression of this gene was found to cause cell cycle G1 delay and cell apoptosis, which suggested a role of this protein in sensing DNA damage. At least three alternatively spliced transcript variants encoding distinct isoforms have been observed. Rearrangements between this locus and high mobility group AT-hook 2 (HMGA2, GeneID 8091) have been observed in uterine leiomyomata. [provided by RefSeq, Jul 2011] (NCBI Entrez Gene Database, 5890)

Set type: biological term
Association: gene-biological term associations from literature-supported statements describing functions of genes
Measurement: association by literature curation

Genes (9):
- COL8A1 (collagen type VIII alpha 1 chain)
- BACH2 (BACH transcriptional regulator 2)
- GEN1 (GEN1 structure-specific endonuclease)
- RAD51 (RAD51 recombinase)
- XRCC3 (X-ray repair cross complementing 3)
- RAD51C (RAD51 paralog C)
- ABL1 (ABL proto-oncogene 1, non-receptor tyrosine kinase)
- RAD51B (RAD51 paralog B)
- CFH (complement factor H)
